Compound: MMDA-2 (hydrochloride)
Species: Homo sapiens
Database: Probes & Drugs

Targets (14):
- HTR1A (5-hydroxytryptamine receptor 1A): biochemical pActivity 6.65
- HTR1B (5-hydroxytryptamine receptor 1B): biochemical pActivity 6.65
- HTR1D (5-hydroxytryptamine receptor 1D): biochemical pActivity 6.65
- HTR1F (5-hydroxytryptamine receptor 1F): biochemical pActivity 6.65
- HTR2A (5-hydroxytryptamine receptor 2A): biochemical pActivity 6.65
- HTR2B (5-hydroxytryptamine receptor 2B): biochemical pActivity 6.65
- HTR2C (5-hydroxytryptamine receptor 2C): biochemical pActivity 6.65
- HTR3A (5-hydroxytryptamine receptor 3A): biochemical pActivity 6.65
- HTR3B (5-hydroxytryptamine receptor 3B): biochemical pActivity 6.65
- HTR4 (5-hydroxytryptamine receptor 4): biochemical pActivity 6.65
- HTR5A (5-hydroxytryptamine receptor 5A): biochemical pActivity 6.65
- HTR5BP (5-hydroxytryptamine receptor 5B, pseudogene): biochemical pActivity 6.65
- HTR6 (5-hydroxytryptamine receptor 6): biochemical pActivity 6.65
- HTR7 (5-hydroxytryptamine receptor 7): biochemical pActivity 6.65
